Organism: Caenorhabditis elegans
Source: WormEnrichr library GO Cellular Component AutoRIF Predicted zscore
Set type: genes predicted for the term from their co-expression with genes already linked to it

Genes (200):
aap-1, ani-2, apc-1, apc-17, aspm-1, athp-2, atl-1, B0001.2, bath-11, bath-12, bath-14, bath-2, bath-21, bath-34, bath-7, bltp-2, bmk-1, brf-1, btf-1, C08F8.3, C09D4.4, C09E7.8, C16C8.16, C16C8.21, C18H2.2,
C27F2.7, C28A5.1, C30G12.6, C44E4.5, catp-6, cdk-11.1, cec-6, cep-1, cid-1, citk-2, cku-70, clk-2, coh-3, coh-4, ctf-18, czw-1, D2005.4, dcr-1, ddb-1, ddx-19, dna-2, dom-3, dpf-3, drh-3, drp-1,
drsh-1, duo-1, duo-3, eri-1, F25G6.9, F26G1.1, F46B6.5, F52C6.3, F54B3.1, F55A11.4, F55A3.6, F55A3.7, F57C9.4, fan-1, fbxa-107, fbxa-118, fbxa-193, fbxa-203, fbxa-206, fbxa-207, fbxa-95, fbxc-43, fcd-2, gcn-2, gip-2,
gld-3, glh-3, glp-1, gon-4, got-2.1, gro-1, hcf-1, hcp-2, herd-1, heri-1, him-1, him-17, him-18, hira-1, hrde-4, hrpk-2, hsr-9, htp-3, ints-2, ints-4, ints-7, ints-8, isw-1, K05C4.4, K06B9.4,
K12D12.5, klp-19, let-363, lex-1, lotr-1, M116.5, M162.9, mbtr-1, mcm-3AP, mcm-6, met-2, mip-1, mip-2, morc-1, mre-11, msh-2, msh-5, msh-6, mtk-1, mtr-4, mus-101, mut-7, nefr-1, nfi-1, nhr-249,
nmy-2, nop-1, npp-10, npp-15, npp-21, npp-6, nrde-1, nyn-1, parg-1, parn-1, pash-1, pid-4, pid-5, plk-1, pold-1, pole-1, polq-1, R06C7.2, R119.1, R11D1.1, rad-50, rcor-1, rcq-5, rmh-1, rod-1,
rpb-2, rpc-1, rrf-3, rtel-1, scc-1, set-24, set-5, sin-3, slfl-3, smc-4, smc-5, smc-6, smg-3, smgl-2, sna-2, snpc-4, spd-2, spd-5, srgp-1, sun-1, syp-6, T05F1.2, T10B11.8, T16G12.6, T26A5.2,
T28A8.6, tbcd-1, tftc-3, tim-1, tnsl-1, tpp-2, tra-2, ubr-5, vps-8, wago-1, wrn-1, Y110A7A.9, Y119C1A.1, Y37H2A.18, Y50D4A.1, Y53C10A.1, Y57A10A.1, Y57A10A.4, Y57A10A.5, Y57A10A.7, ythc-2, zim-3, ZK973.1, ztf-1, zyg-9

Gene list: nuclear RNA-directed RNA polymerase complex (GO:0031380)
